Organism: Mus musculus
Source: Alliance of Genome Resources disease annotations
Evidence codes: IEA electronic annotation; TAS traceable author statement

Associated genes (1):
- Tpm1 (tropomyosin 1, alpha): implicated, TAS (Tg(Myh6-Tpm1*E54K)30Dfw) PMID:17556658; TAS (Tg(Myh6-Tpm1*E54K)67Dfw) PMID:17556658 | implicated via orthology, IEA based on TPM1 (Hsa)

Disease: dilated cardiomyopathy 1Y
A dilated cardiomyopathy that has material basis in mutation in the TPM1 gene on chromosome 15q22.1.
Identifier: DOID:0110457
Synonyms: CMD1Y
Parent terms: is a autosomal dominant disease; is a dilated cardiomyopathy
